GO term: negative regulation of protein import into nucleus
Species: Mus musculus
Database: Gene Ontology annotations
Description: Any process that stops, prevents, or reduces the frequency, rate or extent of the movement of proteins from the cytoplasm into the nucleus.
Identifier: GO:0042308
Synonyms: down regulation of protein import into nucleus; down-regulation of protein import into nucleus; downregulation of protein import into nucleus; negative regulation of protein import into cell nucleus; negative regulation of protein transport from cytoplasm to nucleus; negative regulation of protein-nucleus import
Parent terms: is a regulation of protein import into nucleus; is a negative regulation of nucleocytoplasmic transport; is a negative regulation of intracellular protein transport; is a negative regulation of protein localization to nucleus
Regulates: negatively regulates protein import into nucleus
Aspect: biological process
Evidence codes: IDA direct assay; IEA electronic annotation; IMP mutant phenotype; ISO sequence orthology; ISS sequence or structural similarity

Genes annotated directly (14):
- Cabp1 (calcium binding protein 1): involved in, ISS; ISO
- Chp1 (calcineurin-like EF hand protein 1): involved in, ISS; IEA; ISO
- Cd36 (CD36 molecule): involved in, IMP (regulates transport of Nfe2l2; part of negative regulation of transcription by RNA polymerase II) PMID:20978343
- Sirt6 (sirtuin 6): involved in, IMP PMID:28355567
- Rab23 (RAB23, member RAS oncogene family): involved in, ISS; ISO
- Ei24 (etoposide induced 2.4 mRNA): acts upstream of or within, IDA PMID:24821838
- Angpt1 (angiopoietin 1): acts upstream of or within, IDA PMID:20060382
- Pkia (protein kinase inhibitor, alpha): acts upstream of or within, IDA PMID:9218452
- Nf1 (neurofibromin 1): acts upstream of or within, IMP (negatively regulates protein import into nucleus) PMID:12469121
- Pkig (protein kinase inhibitor, gamma): acts upstream of or within, IDA PMID:9218452
- Fermt1 (fermitin family member 1): involved in, IMP PMID:24681597
- Mdfic (MyoD family inhibitor domain containing): involved in, IDA PMID:15207726
- Gbp4 (guanylate binding protein 4): acts upstream of or within, IDA PMID:22095711
- Apod (apolipoprotein D): involved in, ISS; IEA; ISO

Genes annotated directly: involved in, ISO (4):
Tgs1, Sumo1, Akap1, Hnf4a

Genes annotated directly: involved in, IEA; ISO (4):
Nfkbia Ufm1 Ywhab Ywhae
